Organism: Mus musculus
Source: Mouse Genome Informatics, Mammalian Phenotype annotations of single-gene genotypes

Genes whose perturbation gives this phenotype (5):
- Batf (basic leucine zipper transcription factor, ATF-like): Batf<tm1.1Kmm>/Batf<tm1.1Kmm> PMID:19578362
- Cd84 (CD84 antigen): Cd84<tm1Pls>/Cd84<tm1Pls> PMID:20153220
- Icos (inducible T cell co-stimulator): Icos<tm1Mak>/Icos<tm1Mak> PMID:19915142; Icos<tm1.1Wks>/Icos<tm1.1Wks> PMID:19915142
- Il21r (interleukin 21 receptor): Il21r<tm1Day>/Il21r<tm1Day> PMID:16778988
- Sh2d1a (SH2 domain containing 1A): Sh2d1a<tm1Pls>/Sh2d1a<tm1Pls> PMID:20153220; Sh2d1a<tm1Pls>/Y PMID:20153220

Phenotype: decreased interleukin-21 secretion
reduction in the production or release of a pleiotropic cytokine that regulates immunoglobulin production, plasma cell and Th17 T cell differentiation, CD8+ T cell expansion, and inhibits antigen presentation by dendritic cells
Identifier: MP:0009058
Synonyms: decreased IL-21 secretion; decreased IL21 secretion; reduced IL-21 secretion; reduced IL21 secretion; reduced interleukin-21 secretion
Parent terms: is a abnormal interleukin-21 secretion
